Organism: Drosophila melanogaster
Source: Alliance of Genome Resources curated wild-type expression

Genes expressed here (10):
- CheA29a (Chemosensory protein A 29a): (adult stage, RNA in situ) PMID:11904775
- CheB42a (Chemosensory protein B 42a): (adult stage, RNA in situ) PMID:11904775; (adult stage, in situ reporter) PMID:11904775
- dsx (doublesex): (adult stage, in situ reporter) PMID:20454565
- Gr5a (Gustatory receptor 5a): (adult stage, in situ reporter) PMID:24849350
- Gr61a (Gustatory receptor 61a): (adult stage, in situ reporter) PMID:24849350
- Gr64c (Gustatory receptor 64c): (adult stage, in situ reporter) PMID:24849350
- Gr64e (Gustatory receptor 64e): (adult stage, in situ reporter) PMID:24849350
- Gr64f (Gustatory receptor 64f): (adult stage, in situ reporter) PMID:24849350
- Ir56b (Ionotropic receptor 56b): (adult stage, in situ reporter) PMID:25123314
- Ir56d (Ionotropic receptor 56d): (adult stage, in situ reporter) PMID:25123314

Structure: prothoracic tarsal segment 2
Second tarsal segment of the prothoracic leg. Proximally it articulates with the metatarsus, and distally with the third tarsal segment.
Identifier: FBbt:00004671
Synonyms: T1 tarsal segment 2
Parent terms: is a tarsal segment 2; is a prothoracic tarsal segment
